Organism: Homo sapiens
Source: Enrichr library DisGeNET
Set type: genes associated with a disease
Resource: https://www.disgenet.org

Genes (49):
- ACE (angiotensin I converting enzyme)
- ACOT8 (acyl-CoA thioesterase 8)
- AZI2 (5-azacytidine induced 2)
- CAP1 (cyclase associated actin cytoskeleton regulatory protein 1)
- CCL2 (C-C motif chemokine ligand 2)
- CDC42 (cell division cycle 42)
- CRHR2 (corticotropin releasing hormone receptor 2)
- CRYL1 (crystallin lambda 1)
- CTAA1 (cataract, anterior polar 1)
- CXCL8 (C-X-C motif chemokine ligand 8)
- DECR1 (2,4-dienoyl-CoA reductase 1)
- DEFA5 (defensin alpha 5)
- EGF (epidermal growth factor)
- FOS (Fos proto-oncogene, AP-1 transcription factor subunit)
- FOSB (FosB proto-oncogene, AP-1 transcription factor subunit)
- GLUD1 (glutamate dehydrogenase 1)
- H6PD (hexose-6-phosphate dehydrogenase/glucose 1-dehydrogenase)
- HACD1 (3-hydroxyacyl-CoA dehydratase 1)
- HCCS (holocytochrome c synthase)
- IL37 (interleukin 37)
- IL6 (interleukin 6)
- JUN (Jun proto-oncogene, AP-1 transcription factor subunit)
- JUNB (JunB proto-oncogene, AP-1 transcription factor subunit)
- JUND (JunD proto-oncogene, AP-1 transcription factor subunit)
- LIF (LIF interleukin 6 family cytokine)
- LNPEP (leucyl and cystinyl aminopeptidase)
- LSR (lipolysis stimulated lipoprotein receptor)
- MAPKAPK2 (MAPK activated protein kinase 2)
- MAX (MYC associated transcriptional regulator X)
- MEFV (MEFV innate immunity regulator, pyrin)
- NAA25 (N-alpha-acetyltransferase 25, NatB auxiliary subunit)
- NAP1L1 (nucleosome assembly protein 1 like 1)
- NAPSA (napsin A aspartic peptidase)
- NCKAP1 (NCK associated protein 1)
- NFKB1 (nuclear factor kappa B subunit 1)
- NT5C2 (5'-nucleotidase, cytosolic II)
- NTS (neurotensin)
- P2RY6 (pyrimidinergic receptor P2Y6)
- RHO (rhodopsin)
- SERPINB6 (serpin family B member 6)
- SLC9A6 (solute carrier family 9 member A6)
- SORBS1 (sorbin and SH3 domain containing 1)
- TAB3 (TGF-beta activated kinase 1 (MAP3K7) binding protein 3)
- TAC1 (tachykinin precursor 1)
- TACR1 (tachykinin receptor 1)
- TOX (thymocyte selection associated high mobility group box)
- TRMO (tRNA methyltransferase O)
- TSC22D3 (TSC22 domain family member 3)
- UGDH (UDP-glucose 6-dehydrogenase)

Gene list: Clostridium; difficile (disorder)
